CHST10
Homo sapiens, miEAA, NPInter mature

microRNAs (11):
hsa-miR-125a-3p, hsa-miR-125b-5p, hsa-miR-130a-3p, hsa-miR-221-3p, hsa-miR-23a-3p, hsa-miR-23b-3p, hsa-miR-23c, hsa-miR-331-3p, hsa-miR-342-3p, hsa-miR-422a, hsa-miR-4319
